Relations of Homo sapiens CYB5R4 in curated interaction databases, through Pathway Commons

CYB5R4 interacts with DDX39A (BioGRID) [PMID 32393512]; HNF4A (BIND) [PMID 14988562]; PAXIP1 (BioGRID) [PMID 22990118]; PCMT1 (BioGRID) [PMID 35831314]; PNLIPRP2 (BioGRID) [PMID 33961781].